GO term: asparagine synthase (glutamine-hydrolyzing) activity
Species: Homo sapiens
Database: Gene Ontology annotations
Description: Catalysis of the reaction: ATP + L-aspartate + L-glutamine = AMP + diphosphate + L-asparagine + L-glutamate.
Identifier: GO:0004066
Parent terms: is a carbon-nitrogen ligase activity, with glutamine as amido-N-donor
Aspect: molecular function
Evidence codes: IBA biological aspect of ancestor; IDA direct assay; IEA electronic annotation

Genes annotated directly (1):
- ASNS (asparagine synthetase (glutamine-hydrolyzing)): enables, IDA PMID:16023613; IDA PMID:2564390; IDA PMID:2569668; IDA PMID:2573597; 3 more
